GO term: perforant pathway to dendrate granule cell synapse
Species: Bos taurus
Database: Gene Ontology annotations
Description: A neuron to neuron synapse of a pyramidal neuron in the entorhinal cortex onto a granule cell in the dentate gyrus of the hippocampus.
Identifier: GO:0140240
Synonyms: perforant pathway to DG granule cell synapse
Parent terms: is a synapse
Aspect: cellular component
Evidence codes: IEA electronic annotation

Genes annotated directly (1):
- ZDHHC17 (zinc finger DHHC-type palmitoyltransferase 17): is active in, IEA
